Organism: Bos taurus
Source: Gene Ontology annotations
Aspect: cellular component
Evidence codes: ISS sequence or structural similarity

Genes annotated directly (1):
- SERPINA5 (serpin family A member 5): part of, ISS

GO term: protein C inhibitor-PLAU complex
A heterodimeric protein complex that contains protein C inhibitor (SERPINA5) and urokinase-type plasminogen activator (PLAU); formation of the complex inhibits the serine protease activity of urokinase-type plasminogen activator.
Identifier: GO:0036027
Synonyms: PCI-PLAU complex; plasma serine protease inhibitor-PLAU complex; protein C inhibitor-U-plasminogen activator complex; protein C inhibitor-uPA complex; protein C inhibitor-urokinase-type plasminogen activator complex; serpin A5-PLAU complex
Parent terms: is a serine protease inhibitor complex
